GO term: adrenomedullin receptor signaling pathway
Species: Bos taurus
Database: Gene Ontology annotations
Description: The series of molecular signals initiated by an extracellular adrenomedullin combining with a dimeric adrenomedullin receptor on the surface of the target cell.
Identifier: GO:1990410
Synonyms: AM receptor signaling pathway
Parent terms: is a calcitonin family receptor signaling pathway
Aspect: biological process
Evidence codes: IBA biological aspect of ancestor; IEA electronic annotation

Genes annotated directly (4):
- ADM (adrenomedullin): involved in, IBA
- CALCRL (calcitonin receptor like receptor): involved in, IEA
- RAMP2 (receptor activity modifying protein 2): involved in, IEA
- RAMP3 (receptor activity modifying protein 3): involved in, IEA
